GO term: positive regulation of homotypic cell-cell adhesion
Species: Sus scrofa
Database: Gene Ontology annotations
Description: Any process that activates or increases the frequency, rate, or extent of homotypic cell-cell adhesion.
Identifier: GO:0034112
Parent terms: is a positive regulation of cell-cell adhesion; is a regulation of homotypic cell-cell adhesion
Regulates: positively regulates homotypic cell-cell adhesion
Child terms with annotated genes: positive regulation of platelet aggregation (4)
Aspect: biological process
Evidence codes: IEA electronic annotation

Genes annotated directly: involved in, IEA (5):
CTNNB1, JAK1, PLAUR, PLPP3, TNFSF11

Further genes annotated to more specific terms (4):
EMILIN2, F11R, MMRN1, PDPN
